Organism: Candida albicans SC5314
Source: Gene Ontology annotations
Aspect: molecular function
Evidence codes: IBA biological aspect of ancestor; IEA electronic annotation

Genes annotated directly (1):
- TRK1 (Trk1p): enables, IEA; IBA

GO term: high-affinity potassium ion transmembrane transporter activity
Enables the transfer of potassium ions from one side of a membrane to the other. In high-affinity transport the transporter is able to bind the solute even if it is only present at very low concentrations.
Identifier: GO:0140107
Parent terms: is a potassium ion transmembrane transporter activity
